Organism: Mus musculus
Source: miEAA, GO Annotations indirect mature

microRNAs (1):
- mmu-miR-7b-5p

microRNA set: oxidoreductase activity, acting on a sulfur group of donors, disulfide as acceptor (GO:0016671)
